colorectal cancer (part 2 of 2)
Rattus norvegicus, Rat Genome Database disease ontology annotations

A large intestine cancer that is located in the colon and/or located in the rectum.

Identifier: DOID:9256
Synonyms: colorectal cancers; CRC; malignant colorectal neoplasm; PLA2G2A-RELATED CONDITION; SMAD7-related condition
Parent terms: is a large intestine cancer; is a Colorectal Neoplasms
Child terms with annotated genes: colorectal carcinoma (3178); rectum cancer (22); colon cancer (3236); Oligodontia-Colorectal Cancer Syndrome (2); Colorectal Cancer 10 (12)
Further genes annotated only to more specific terms: 2739
Evidence codes: HEP high-throughput expression pattern; IDA direct assay; IEP expression pattern; ISO sequence orthology; ISS sequence or structural similarity

Genes annotated directly, continued:
- Azgp1: ISO PMID:29755407; ISO PMID:32525817 | disease progression, ISO PMID:23393224
- Vcl: ISO from ClinVar PMID:17576681
- Efl1: ISO from ClinVar PMID:28492532
- Mir106b: ISO PMID:23322774
- Tgfbr1: ISO PMID:24880985
- Taf15: ISO from ClinVar PMID:25741868
- Ddr2: disease progression, ISO PMID:28476831
- Myh7: ISO from ClinVar PMID:24033266
- Mir150: ISO PMID:23758639
- Ddx3x: ISO PMID:31391454 | ameliorates, ISO PMID:31391454 | exacerbates, ISO PMID:26892600; ISO PMID:27007150 | treatment, ISO PMID:26087195
- Mir27b: ISO PMID:23322774
- C2cd3: ISO from ClinVar PMID:25741868
- Mir222: ISO PMID:24931456
- Antxr1: ISO PMID:21573768
- Dysf: ISO from ClinVar PMID:25741868
- Grin2a: ISO PMID:17922030 | sexual dimorphism, ISO PMID:33106877
- Col9a3: ISO from ClinVar PMID:25741868
- Chd4: ISO PMID:28486105 | exacerbates, ISO PMID:29467924
- Kdm5c: ISO PMID:32552762
- Por: ISO from ClinVar PMID:28492532
- Ift74: ISO from ClinVar PMID:28492532
- Nfatc1: ISO from ClinVar PMID:25741868
- Dab2ip: disease progression, ISO PMID:26564738; ISO PMID:31081086 | treatment, ISO PMID:30974224
- Fat1: sexual dimorphism, ISO PMID:33106877
- Mir106a: ISO PMID:23322774
- Mir142: ISO PMID:23322774
- Mir155: ISO PMID:28418858 | disease progression, ISO PMID:27856635; ISO PMID:29361687
- Rnf43: ISO PMID:25344691; ISO PMID:27661107; ISO PMID:29021137 | ameliorates, ISO PMID:31140864 | exacerbates, ISO PMID:29756208; ISO PMID:33230914 | onset, ISO PMID:33194656 | treatment, ISO PMID:22202234; ISO PMID:22977472; ISO PMID:23267878; 1 more
- Akt1: ISO from OMIM; ISO from ClinVar PMID:17576681 | ameliorates, ISO PMID:30789971 | disease progression, ISO PMID:21425139 | susceptibility, ISO PMID:17611497
- Mir338: disease progression, IEP PMID:23758639
- Sec24d (SEC24 homolog D, COPII component): ISO from ClinVar PMID:25741868
- Galnt12: ISO from ClinVar PMID:16199547; ISO from ClinVar PMID:17576681; ISO from ClinVar PMID:19617566 | susceptibility, ISO from OMIM
- Foxa1: disease progression, ISO PMID:27484093; ISO PMID:31081047
- Spata16: ISO from ClinVar PMID:25741868
- Spata7: ISO from ClinVar PMID:25741868
- Plcg1: ISO PMID:8275435
- C8h11orf65: ISO from ClinVar PMID:10330348
- Fgfr4 (fibroblast growth factor receptor 4): ISO PMID:24503538
- Cd101: ISO from ClinVar PMID:25741868
- Emx2: ameliorates, ISO PMID:27712600
- Trem2: ISO from ClinVar PMID:25741868
- Fig4: ISO from ClinVar PMID:25741868
- Pign (phosphatidylinositol glycan anchor biosynthesis, class N): ISO from ClinVar PMID:25741868
- Cwf19l1: ISO from ClinVar PMID:25741868
- Atf7: disease progression, ISO PMID:26148593
- Mir145 (microRNA 145): ISO PMID:19242066 | sexual dimorphism, ISO PMID:29552756
- Katnip: ISO from ClinVar PMID:25741868
- Npc1: ISO from ClinVar PMID:25741868
- Smarcc1: ISO PMID:32606978
- Smo: ISO PMID:22901214
- Wdr72: ISO from ClinVar PMID:28492532
- Xrcc4: ISO from ClinVar PMID:28492532
- Hmgcs2: ISO from ClinVar PMID:28492532
- Itsn2: ISO from ClinVar PMID:28492532
- Lats2: treatment, ISO PMID:32682784
- Tlr2: ISO from ClinVar PMID:25741868 | susceptibility, ISO from OMIM
- Runx3: ISO PMID:25925209
- Gpt2: ISO from ClinVar PMID:25741868
- Mir203-1: HEP PMID:23322774
- Taf1: ISO from ClinVar PMID:25741868
- Cog5: ISO from ClinVar PMID:25741868
- Ddr1: ISO PMID:30666650 | severity, ISO PMID:29438985
- Hfe: susceptibility, ISO PMID:10383894
- Map4k4 (mitogen-activated protein kinase kinase kinase kinase 4): ISO PMID:25602366; ISO PMID:29138007 | exacerbates, ISO PMID:27882171
- Mthfs: ISO from ClinVar PMID:28492532
- Pdgfra: ISO from ClinVar PMID:20169295
- Alx4: ISO PMID:17101318; ISO PMID:26918234
- Islr2: ISO from ClinVar PMID:28492532
- Smad4: ISO from ClinVar PMID:10764709
- Nlrp1a (NLR family, pyrin domain containing 1A): ISO from ClinVar PMID:25741868
- Klf13: ISO from ClinVar PMID:22561515
- Hadhb: ISO from ClinVar PMID:25741868
- Tbx3: disease progression, ISO PMID:25628943
- Mir20b (microRNA 20b): ISO PMID:23322774
- Ctps1: ISO from ClinVar PMID:28492532
- Stat3 (signal transducer and activator of transcription 3): ISS from MouseDO
- Peli1: susceptibility, ISO PMID:33470690
- Map3k8: disease progression, ISO PMID:23322277; ISO PMID:29763718
- Serpina1: ISO from ClinVar PMID:10194472; ISO PMID:24886427
- Mapk8ip3: ISO from ClinVar PMID:25741868
- Mir30b: disease progression, ISO PMID:24293274
- Ndc80: ISO PMID:19878654
- Mir146a: ISO PMID:23322774
- Cdkn1b: ISO from ClinVar PMID:25741868
- Ttr: ISO PMID:21136704
- Tubgcp4: ISO from ClinVar PMID:28492532
- Cep41 (centrosomal protein 41): ISO from ClinVar PMID:17576681
- Abcb6: ISO from ClinVar PMID:25741868
- Wnk4: ISO from ClinVar PMID:25741868
- Mir146b: ISO PMID:23322774
- Dnajb11: ISO from ClinVar PMID:25741868
- Hdac3 (histone deacetylase 3): ISO from ClinVar; ISO PMID:23724067
- Rb1: ISO from ClinVar PMID:25741868
- Lrp5: ISO from ClinVar PMID:15024691
- Shh (sonic hedgehog signaling molecule): ISO PMID:22901214
- Cdh2: ISO from ClinVar PMID:25741868
- Mttp: ISO from ClinVar PMID:25741868
- Rab3gap2: ISO from ClinVar PMID:25741868
- Pdgfrl: ISO from ClinVar; ISO from OMIM
- Gpx1: ISO PMID:25550558 | susceptibility, ISO PMID:19428376
- Mir15b: ISO PMID:23322774
- Gtpbp3: ISO from ClinVar PMID:28492532
- Ndufs1: ISO from ClinVar PMID:25741868
- Xrcc1: disease progression, ISO PMID:27686263 | severity, ISO PMID:22580644 | susceptibility, ISO PMID:15800946; ISO PMID:22524842; ISO PMID:25227862; 2 more | treatment, ISO PMID:17009149; ISO PMID:22549274; ISO PMID:33765714
- Mlh3: ISO from ClinVar PMID:11317354; ISO from ClinVar PMID:25741868 | sexual dimorphism, ISO PMID:29516665 | susceptibility, ISO from OMIM
- Ier2: ISO PMID:34311674
- Tgm6: ISO from ClinVar PMID:25741868
- Gpx2: disease progression, ISO PMID:18479189
- Smarcal1: ISO from ClinVar PMID:25741868
- Mir21: ISO PMID:22638884; ISO PMID:27876571; ISO PMID:29928882 | ameliorates, ISO PMID:27876571 | disease progression, ISO PMID:19921579 | exacerbates, ISO PMID:26957558 | severity, ISO PMID:26419959 | sexual dimorphism, ISO PMID:29552756
- Setbp1 (SET binding protein 1): ISO from ClinVar PMID:18414213
- Nf2 (NF2, moesin-ezrin-radixin like (MERLIN) tumor suppressor): ISO PMID:24323642
- Gata1: disease progression, ISO PMID:31069596
- Snai1 (snail family transcriptional repressor 1): treatment, ISO PMID:32682784
- Mir130b: ISO PMID:23322774
- Slc7a5: severity, ISO PMID:29344181
- Arid2: ISO from ClinVar | exacerbates, ISO PMID:33262464
- Abca1: ISO from ClinVar PMID:10525055
- Raf1: ISO from ClinVar PMID:28492532
- Spop: ISO PMID:30171794 | exacerbates, ISO PMID:26022775; ISO PMID:28032859
- Slc22a5: ISO from ClinVar PMID:18673259
- Cdh23: ISO from ClinVar PMID:24033266
- Scarna15 (small Cajal body-specific RNA 15): ISO from ClinVar PMID:28492532
- Ogdh: ISO from ClinVar PMID:28492532
- Pnpla8: ISO from ClinVar PMID:25741868
- Mir211: ISO from ClinVar PMID:22561515
- Diaph1: ISO from ClinVar PMID:24033266
- Xpo5: susceptibility, ISO PMID:26147304
- Htra1: ISO PMID:28586045 | exacerbates, ISO PMID:32486357
- Ptprj: ISO from ClinVar; ISO from OMIM | susceptibility, ISO PMID:19672627
- Ercc3: ISO PMID:16951227
- Socs1: disease progression, ISO PMID:27133036
- Piga: ISO from ClinVar PMID:10087994
- Ramp2 (receptor activity modifying protein 2): ISO PMID:21839130
- Pla2g4b: ISO from ClinVar PMID:28492532
- Ercc6: ISO PMID:16951227; ISO PMID:29151331 | susceptibility, ISO PMID:17119055
- Runx1: ISO PMID:25925209
- Btk: disease progression, ISO PMID:31518438 | exacerbates, ISO PMID:31238520
- Gli1: ISO PMID:22901214
- Sparc: ISO from ClinVar PMID:25741868
- Stat1: ISO from ClinVar PMID:28492532
- Sh2b3: susceptibility, ISO PMID:26553438
- Prdx2: disease progression, ISO PMID:23393224
- Lrrc57: ISO from ClinVar PMID:28492532
- Eng: ISO from ClinVar PMID:24033266
- Rac1: ISO PMID:17597401 | ameliorates, ISO PMID:29884911 | disease progression, ISO PMID:24833563
- Smc2: exacerbates, ISO PMID:31357676
- Ticrr: ISO from ClinVar PMID:28492532
- Ercc4: ISO PMID:16951227
- Tcf7l2 (transcription factor 7 like 2): ISO from ClinVar; ISO PMID:25617745
- Lss: ISO from ClinVar PMID:25741868
- Mapk9: treatment, ISO PMID:25205654
- Arpin: ISO from ClinVar PMID:28492532
- Trappc6b: ISO from ClinVar PMID:25741868
- Erbb4: susceptibility, ISO PMID:18094435
- Mtmr10: ISO from ClinVar PMID:22561515
- Mir331: ISO PMID:23322774
- Rad52 (RAD52 DNA repair protein): onset, ISO PMID:29245274 | susceptibility, ISO PMID:26735576
- Il6: ISO PMID:28349833
- Asap3: ISO PMID:28502111 | disease progression, ISO PMID:28502111
- Ctps2: resistance, ISO PMID:21378502
- Mir592: ISO PMID:27661126
- Pot1: ISO PMID:27459707; ISO PMID:32586834 | disease progression, ISO PMID:25194444
- Ryr3: ISO from ClinVar PMID:28492532
- Setd2: ISO PMID:24925220; ISO PMID:26069251 | exacerbates, ISO PMID:28825595
- Ciao2a: ISO from ClinVar PMID:28492532
- Lox: severity, ISO PMID:21282564
- Zfyve27: ISO from ClinVar PMID:16826525
- Tsen54: ISO from ClinVar PMID:25741868
- Abl1: ameliorates, ISO PMID:32850446 | disease progression, ISO PMID:32850446
- Braf: ISO from OMIM; ISO from ClinVar PMID:12068308; ISO from ClinVar PMID:12198537; 3 more
- Trpv3: ISO PMID:20042636
- Map2k2: ISO PMID:28000901
- Brca1: ISO from ClinVar PMID:25741868 | disease progression, ISO PMID:16533773 | onset, ISO PMID:20862552
- Tsc2: ISO from ClinVar PMID:21309039
- Barhl2: severity, ISO PMID:27453340
- Ezh2: ISO PMID:21539681 | disease progression, ISO PMID:21926398; ISO PMID:26871294
- Tgfb1: ISO PMID:12778073 | disease progression, ISO PMID:15057430
- Pik3cd: ISO PMID:25366420
- Tcof1: ISO from ClinVar PMID:25741868
- Rbm10: onset, ISO PMID:33194656
- Myh7b: ISO from ClinVar PMID:25741868
- Zfhx3: exacerbates, ISO PMID:27435776
- Acot9: ISO from ClinVar PMID:25741868
- Brip1: ISO from ClinVar PMID:16116423 | severity, ISO PMID:22526901 | susceptibility, ISO PMID:27165003
- Egln3: ISO from ClinVar PMID:25741868
- Dicer1: disease progression, ISO PMID:24649159 | susceptibility, ISO PMID:30833603
- Mcl1: disease progression, ISO PMID:29899555; ISO PMID:32619164
- Col7a1: ISO from ClinVar PMID:25741868
- Washc5: ISO from ClinVar PMID:25741868
- Pik3cb: ameliorates, ISO PMID:30789971
- Ptprt (protein tyrosine phosphatase, receptor type, T): treatment, ISO PMID:30200630
- Ntrk3: ISO PMID:28105243 | disease progression, ISO PMID:33593392
- Strc: ISO from ClinVar PMID:24033266

Genes annotated directly: ISO from ClinVar (952):
Aldh1a2 Pibf1 Ca6 Muc2 Ptpra Slco4c1 Atp5pb Pdlim5 Cpz Rev3l Sacs St7 Itgav Pam Cfap96 Mcmbp Magt1 Aqp7 Nlrp4 Mlkl Mrpl35 Abce1 Baz1a Cenpk Mertk
Usp34 Sulf1 Eif2ak2 Ache Gigyf1 Xpo7 Scyl1 Reps1 Riok3 Arhgef39 Tom1l1 Arpc5l Rapgef2 Cd207 Il17rb Kcnb2 Ap1b1 Cntln Armc8 Miip Exosc10 Mrpl13 Kiaa0586 Syndig1l Il17re
Dlg1 Trpm8 Fbxo10 Svep1 Phtf1 Cenpo Ambp Col1a2 Plxdc1 Hacl1 Fcamr Kif26a Gpat2 Xpot Cdk8 Btnl9 Srrm2 Iqgap3 Nod1 Dnajc24 Fancm Ddx54 Tjp2 Osbpl11 Msl2
Tbl3 C4a Nbas Dido1 Herc2 Mtcl2 Cpne3 Tas1r3 Mamdc2 Kif5b Prkab1 Limk2 Rpl37 Pdia2 Rcn1 Gtf3c4 Esd Tbk1 Dapk3 Wwc2 Vav3 Kpna4 Aifm3 Ccdc27 Actn4
Dbf4 Obi1 Gria2 Acin1 Ulk2 Henmt1 Sqle Mta2 Glt8d2 Prxl2a Chst2 Slf1 Vipas39 Noxred1 Atg4c Ddx23 Ythdc2 Akna Sh3tc1 Dennd6b Cdh4 Lrrc2 Rhbdd3 Atf7ip Dync1h1
Ggt5 Xylb Cactin Elmo2 Apeh Rtkn2 Sidt1 Muc16 Arhgdib Slc29a4 Pspc1 Ccni Tcerg1 Tns3 Ccdc149 Mcm3ap Cpne7 Otud4 Tmem106c Cd109 Lama3 Aox1 Nhs Zfp512b Kdm5b
Man2a1 Efcab6 Flii Arhgef38 Ephx2 Cpne8 Sox9 Hopx Abhd16a Knstrn Apobr Supt16h Shoc1 Dnpep Cep128 Ccdc88a Elmo1 Myh10 Slc1a4 Riox2 Bdh2 Tff1 Zbtb8os Nmnat1 Brms1
Usp25 Ugt3a1 Ube2c Muc4 Uqcrh Met Cfap69 Tekt5 Mamdc4 Ankrd33 Dcph1 Nek4 Phrf1 Gabra4 Zfp612 Arl5b Pphln1 Nmd3 Slc35b1 Cstl1 Rwdd1 Cramp1 Tgs1 Zmym1 St8sia5
Srms Gon4l Btbd16 Tinagl1 Exog Alox5 Kank1 Nop53 Ero1a Fstl5 Fndc1 Sash1 Slc12a4 Slc33a1 Cfap45 Tmem273 Casp2 Krt27 Zdbf2 Ppp3ca Ska1 Kcnt2 Rnf121 Fam76a Efcab5
Alg6 Grb10 Lnp1 Pkm Col6a2 Mtrex Pla2r1 Eml4 Podn Pacc1 Btaf1 Ints3 Ptprs Sgsm2 Slc26a8 Zscan30 Rasgef1b Snx9 Slx9 Banp Apbb2 Ttk Gnl2 Prkcsh Dmrt3
Spag5 Stard10 Arhgef6 Clec4f Fam120b Vps50 Katnb1 St14 Dpy19l2 Katnal1 Ylpm1 Ankrd13d Ocrl Coq3 Ell2 Dhx16 Dglucy Tial1 Dennd1b Sec14l1 Slc12a2 Ngly1 Elmod3 Pkn1 Cyfip1
Skic3 Camkmt Macroh2a2 Ankmy1 Prss8 Esyt3 Leprotl1 Tkt Mbnl1 Hira Pkn2 Rcsd1 Cdhr2 Ubxn11 Alas1 Nos2 Cpsf1 Serpina3n Mapkapk2 Tbx18 Bin2 Bltp1 Cmtm2b Polr2a Parg
Ric1 Atp6v1c2 Kifap3 Pth2r Gtf2ird1 Fras1 Nfia Rbbp6 Taf9b Rps6ka4 Ktn1 Mindy1 Rpl23a Cdh1 Mettl9 Ccnb1ip1 Gbp3 Tjp3 Entr1 Mroh9 Gca Vps13b Rag1 Syde1 Sppl3
Pkd1l2 Endov Mga Coq10b Sipa1 Usp39 Ufm1 Ttf2 Exoc2 Map3k15 Ccdc33 Gtf2f1 Nid2 Tyro3 mt-Cytb Myof Hcfc1r1 Tmem135 Slc26a9 Ferry3 Tnfsf15 Zfhx4 Cat Xpo6 Arhgap27
Eme2 Mill2 Elp3 Atosa Kif24 Rasgrf2 Dhdh Smarca5 Frmd1 Tec Dcakd Hsd17b13 Pus7 Ambra1 Cd2ap Arfgap2 Pxmp2 Tecpr1 Get4 Pom121 Rap1b Tmem87b Limch1 Unc5c Synj2
Sft2d1 Brf1 Plk1 Nob1 Tpte2 Plb1 Urb1 Nrip3 Hnrnpc mt-Nd4l Mak16 Pdzd2 Ttc39c Zfp395 Tbc1d2 Dhx57 Mtmr14 Med24 Zbtb11 Rapgef4 Alcam Tgds Eml1 Ecd Pla2g4f
Yars2 Sema5a Adgrg6 Anapc1 Cenatac Intu Sema7a Nrg1 Brwd1 Itgb2 Loxhd1 Zc3h7a Brcc3 Rab4a Glis3 Ranbp6 Bbof1 Preb Ipo5 Cfap65 Sigirr Cpt1a Tsacc Arid4b Sap30bp
Ddx5 Slc68a1 Gss Tulp3 Tango6 Peak1 Gapvd1 Larp1b Als2 Tinag Agfg1 Adar Erbb3 Psmd1 Pdgfrb Acaa2 Nol6 Utp25 Bnip5 Pola1 Il16 Fip1l1 Wdsub1 Ankrd13c Kif16b
Ulk3 Drosha Irf3 Slc35f5 Muc17 Papola Dzip1l Hrob Heatr1 Ints10 Skap2 Selenoo Rsrc2 Cdc6 Neu3 Kmt2e C14h5orf52 C7h12orf75 Rdh16 Sectm1a Glg1 H2aj Gcnt1 Rnaset2 Lilrb4
Zfp236 Ranbp3l Ptk7 Egflam Osbpl8 Shoc2 Chfr Cadps2 C19h16orf46 Lyg1 Klrc3 Kif20b Kiaa2012 Fcgbp Xrcc5 Usp28 Trip11 Rap1gap Rin2 Ntm Skint10 Cplane1 Dnajb2 Rhot2 Ecpas
Slc71a1 Birc6 Nebl Fhip2a Yeats2 Rgs13 Herc1 Corin Mok Sult6b1 Trpv2 Reg3b Trmu Stxbp3 Gstm4 Uaca Carmil1 Zswim4 Fam149a Eri1 Trerf1 Col28a1 Psme4 Tmc2 Dnah14
Pelp1 Pde3a Syne2 Stard3 Gcn1 Slc5a6 Atxn2 Haus1 Dhdds Mtdh Smurf2 Hectd3 Golga5 Nfs1 Asb14 Zdhhc16 Ripor1 Nav2 Ube2o F5 Arsa Ncor1 Arhgef12 Abcc10 Ttll7
Ccdc82 Cul7 Klhl13 Alpk2 RT1-Db1 Sgk2 Nadk Fam3c Rgl1 Plaur Rusf1 Prune2 Wdr37 Nf1 Pdcd6ip Atf2 Fbxo16 Prkd2 Rmi1 Taf5 Gpr108 Rpusd3 Ints1 Atp11a Cpap
Ilf3 Tbp Clk1 Il3ra Pld1 Kntc1 Naf1 Smim11 Prkar1a Tbc1d1 Ccdc7b Metap2 Tnfrsf1b Tpra1 Rad18 Gmpr2 Pgm3 Lrch3 Rps7 Ube3c Rbm26 Cmya5 Chtf18 Vsig2 Col11a1
Ctsh Ms4a6a Mpg Setd1b Ahnak N4bp2l2 Mia3 Armc10 Ap1m2 Ppp4r2 Slc44a2 Tmed2 Inpp4b Six4 Anxa6 Itga4 Emcn Ubxn8 Cdc27 Trank1 Cep170b Dhx15 Mast4 Angptl4 Ppargc1b
Gmps Efr3a Qser1 Hrh2 Cryz Brms1l Atp5po Safb Yeats4 Nae1 Ift38 Lbr Rps6kc1 Dcbld1 Kif26b Timmdc1 Amfr Eif4a2 Zbtb21 Spatc1l Plaat1 Mybbp1a Tmem41b Echdc1 Chrna7
Pcnx4 Frmd8 Mapk1ip1l Dmxl1 Parp6 Adra1a Ccdc59 Ggnbp2 Afap1l2 Wdr64 Ldhb Myo1b Bclaf1 Ttc3 Mrpl3 Uspl1 Batf3 Slc25a42 Csf3 Pdzd8 Nmnat2 Rreb1 Dennd4c Krtcap2 Pdxdc1
Hnmt Clstn3 Med13 Fzd3 Fhdc1 Npr3 Fgfr1 Myo9b Arhgef40 Tenm2 Etv5 Lce1e Hey2 Rassf1 Tk2 Ubash3a N4bp1 Adcy2 Flrt2 Ndufa1 Tnfrsf1a Cbx3 P2rx7 Tmem141 Adcy7
Rhpn2 Orc6 Lcn10 Tmem54 Itsn1 Herc4 Agtpbp1 Ssx2ip Scaper Atp5mj B3glct Rock2 Dnph1 Syt4 Cul2 Cap1 Naaladl1 Cenpf Tut4 Aimp1 Scap Fam227a Abca13 Arhgap9 Lta4h
Abca6 Mphosph8 Cnot7 Ltn1 Asxl1 Fbxo38 Gucy1a1 Plagl1 Aldh1l1 Kif27 Rgl3 Ppil2 Zcchc2 Catsper4 Ice1 Ttc13 Kiaa1671 Atg9a Tbxas1 Lpxn Atg10 Crybg3 C7h12orf56 Clspn Enpp1
Cln6 Psmf1 Nop58 Fbxl19 Capn9 Gtf3c3 St6gal2 Zfp384 Trmt9b Pbx4 Cd83 mt-Co1 Ncaph Pkd2l2 Ano6 Rab11fip1 Eef2kmt Gcc2 Tasor Zfx Fastkd2 Chaf1a Myo5b Usp7 Dtnb
Vangl1 Pms1 Rnf122 Stip1 Aup1 Gtpbp8 Wars1 Hace1 Impa1 Ccdc18 Qng1 Tasp1 C19h1orf198 Kansl1l Plcb4 Shroom2 Vrk2 Smg8 Trim46 Ip6k3 Prrg4 Mdm2 Mrpl39 Fnbp4 Slc6a16
Elapor1 Caskin2 Parp14 Ccdc80 Zfp212 Heatr3 Parp12 Ccdc66 Selenbp1 Dennd2b C4b Fam13a Dapk1 Col19a1 Marveld2 Piezo1 Tnfrsf11a Pm20d2 Cd163 Pum3 Tbc1d22a Vbp1 RT1-CE16 Tef Prkn
Fmnl1 Gcfc2 Phtf2 Ncoa7 Spint2 Fam227b Orc2 Pes1 Ccdc38 Pcdh17 Ufl1 Pdia6 Usp13 Arl6ip5 Col16a1 Tm6sf2 Rbfox1 Rad9b Nid1 Abcc4 Insc Mybl1 Ppil3 Sec14l5 Elac1
Golga4 Rasgrf1 Eps8 Pum1 Ist1 Psd3 Rnmt Engase Snapc4 Hemk2 Gpr35 Son Kif21a Gde1 Olfml2b Tmem132a Cdc16 Tatdn3 Cops6 Tnfrsf25 Bud31 Anapc7 Sgcb Sun3 Entrep2
Ccar1 Bub3 Nin Oxa1l Mcm9 Wdr49 Tnip2 Agap1 Slc9a9 Rrp1b Apba2 Mllt3 Ppie Tbc1d9b Ret Tmem63c Hsd17b11 Peli3 Pmm1 Itgb1 Zzz3 Ppp2r3b Myl12a Huwe1 Pdss1
Asphd2 Hacl2 Atp5mj-ps1 Gopc Plxna3 Mapre2 Nrdc Ift43 Abcf1 B4galt2 Usp40 Ubxn6 Slc9b2 Rbl2 Crbn Lims1 Acox2 Ddx56 Samd4a P2ry6 Capza1 Abcg1 Tubgcp6 Mios Mink1
Dph1 Fgfr2 Csgalnact2 Bicral Map3k13 Ipo8 Rnaseh2a Lrch2 Ssb Ppfia4 Czib Uba3 Nckap1 Larp1 Slc7a8 Habp4 Pla1a Tnn Poglut2 Mtbp Ppp1r12b Syk Snx18 Elfn1 Csk
Kalrn Ube2j1

Shown not to apply (6):
- Casp9 : no association, ISO PMID:23303631
- Ezh2 : no association, ISO PMID:21926398
- Gstm1 : no association, ISO PMID:22234881
- Gstt1 : no association, ISO PMID:22234881
- Kdr : no association, ISO PMID:22182247
- Tp53 : no association, ISO PMID:29286614
